# Zfp87 (zinc finger protein 87)

Organism: Mus musculus
Source: DoRothEA, low-confidence levels D and E
Confidence scale: A (highest, curated) to E (lowest, predicted from motifs or co-expression)

Confidence E, positive mode of regulation (142):
Zfp457, Isca2, Rpap2, Nudt13, Gopc, Kdm4a, Usf3, Rnf170, Msh2, Smc2, Zfp30, Togaram1, Vps52, Cetn3, Tceanc2, Zfp606, Synj2bp, Krit1, Mtres1, Crot, Zfp420, Osgepl1, Dbt, Asf1a, Slc24a1,
Ift70a1, Eri2, Trmt1l, Ntpcr, Akap3, Arv1, Lyrm7, Thnsl1, Bkgd, Efcab11, Dus4l, Primpol, Efcab7, Ermardl2, Mtnap1, Dusp19, Tnrc6b, Zfp60, Carf, Zfp595, Tfcp2, Zfp14, Nubpl, Etfbkmt, Kbtbd6,
Zfp953, Vps50, Zmym1, Brox, Sall2, Aasdh, Zbtb14, Zfp62, Dis3l, Usp51, Kbtbd7, Scrn3, Haus3, Tmem232, Igf1r, Fam47e, Hdhd2, Bbs10, Lancl1, Sirt5, Krcc1, Atf7ip, Spg11, Ermard, Yipf4,
Nudt6, Zfp607b, Impact, Dema1, Wdr31, Dpy19l4, C2cd5, Pla2g12a, Irak1bp1, Nicn1, Pxmp4, Skida1, Abhd10, Zfp850, Cxxc4, Napepld, Slc12a6, Rmi1, Pex12, Nudt12, Cbr4, Zfp78, Zfp626, Pcbd2, Slc35e3,
Zfp974, Zfp59, Orc4, Ptcd2, Zmym4, Tmem144, L2hgdh, Erlin2, Zfp738, Pigv, Map10, Ift70a2, Cep192, Lias, 5730455P16Rik, Zfp607a, Slx4ip, Mapkapk2, Zfp623, Triqk, Smarca2, Lhx4, Mettl15, Rsph3b, Casp8ap2,
Senp8, Wdr5b, Ipp, Hfe, Rsph3a, Nvl, Dhfr, Zmynd12, Setdb2, Ptgr3, Mrps14, Rnf180, Mblac2, Pter, Mppe1, Ift70b, Ehhadh
